Disease: Head Banging
Species: Homo sapiens
Database: DisGeNET, all sources
UMLS: C0018672
Class: Mental or Behavioral Dysfunction

Score 0.3 or more (3):
CRH, MEF2C, TRH

Score 0.1 to 0.3 (4):
- MECP2 (methyl-CpG binding protein 2)
- PTCH1 (patched 1)
- TRIP12 (thyroid hormone receptor interactor 12)
- RAI1 (retinoic acid induced 1)
